# Streaks of hyperkeratosis along each finger onto the palm

Organism: Homo sapiens
Source: Human Phenotype Ontology gene annotations

Genes with this phenotype in their diseases (1):
- DSG1 (desmoglein 1): palmoplantar keratoderma i, striate, focal, or diffuse (OMIM:148700, 15/15)

Identifier: HP:0007501
Parent terms: is a Hyperkeratosis
